Organism: Homo sapiens
Source: GeneSigDB
Tissue: Breast
Study organism: Human
Platform: RT-PCR
Source paper: PMID 15501955, Table21

Genes (3):
EREG, MYCN, SHH

Signature: Breast_Bieche04_3genes_relapsed
Table 2 List of the significantly dysregulated genes in IBC patients who had relapsed relative to IBC patients who did not relapse
